Organism: Mus musculus
Source: TFLink, small- and large-scale evidence

Targets (3):
Ccne1, Il2, Acrv1

Transcription factor: Ilf3 (interleukin enhancer binding factor 3)
